Disease: peripartum cardiomyopathy
Species: Homo sapiens
Database: Rat Genome Database disease ontology annotations
Description: A dilated cardiomyopathy that is characterized by a weakness of the heart muscle that begins sometime during the final month of pregnancy through about five months after delivery.
Identifier: DOID:9997
Synonyms: antepartum peripartum cardiomyopathy; postpartum peripartum cardiomyopathy
Parent terms: is a dilated cardiomyopathy
Evidence codes: IAGP association of genotype and phenotype; ISS sequence or structural similarity

Genes annotated directly (6):
- CASQ2 (calsequestrin 2): IAGP from ClinVar PMID:25741868
- STAT3 (signal transducer and activator of transcription 3): ISS from MouseDO
- LAMA4 (laminin subunit alpha 4): IAGP from ClinVar PMID:25741868
- MYH7 (myosin heavy chain 7): IAGP from ClinVar PMID:25741868
- MYBPC3 (myosin binding protein C3): IAGP from ClinVar PMID:21750094
- FKTN (fukutin): IAGP from ClinVar PMID:25741868
